# lysine catabolic process (GO:0006554)

Organism: Homo sapiens
Source: miEAA, GO Annotations indirect mature

microRNAs (10):
- hsa-miR-197-3p
- hsa-miR-3148
- hsa-miR-335-3p
- hsa-miR-3611
- hsa-miR-4289
- hsa-miR-4666a-3p
- hsa-miR-4668-5p
- hsa-miR-591
- hsa-miR-625-5p
- hsa-miR-653-5p
